ectopic septin ring assembly during vegetative growth
Schizosaccharomyces pombe, PomBase single-locus phenotype annotations

A cellular process phenotype observed in the vegetative growth phase of the life cycle in which one septin ring assembles in the normal location, but one or more additional septin rings also form in abnormal locations.

Identifier: FYPO:0006062
Synonyms: ectopic septin ring formation during vegetative growth
Parent terms: is a abnormal septin ring assembly during vegetative growth

Genes whose perturbation gives this phenotype (3):
- spn3 (mitotic septin Spn3): spn3delta (deletion, microscopy) PMID:15385632
- spt20 (SAGA complex subunit Spt20): spt20delta (deletion, microscopy) PMID:25015293
- spn2 (septin spn2): spn2delta (deletion, microscopy) PMID:15385632
